Organism: Xenopus laevis
Source: Alliance of Genome Resources disease annotations
Evidence codes: IEA electronic annotation

Associated genes (2):
- ctnnb1.L (catenin beta 1 L homeolog): implicated via orthology, IEA based on CTNNB1 (Hsa)
- ctnnb1.S (catenin beta 1 S homeolog): implicated via orthology, IEA based on CTNNB1 (Hsa)

Disease: exudative vitreoretinopathy 7
An exudative vitreoretinopathy that has material basis in heterozygous mutation in the CTNNB1 gene on chromosome 3p22.1.
Identifier: DOID:0080264
Synonyms: EVR7
Parent terms: is a exudative vitreoretinopathy; is a autosomal dominant disease
